Gene set: MTA3
Species: Homo sapiens
Database: Enrichr library huMAP
Set type: proteins that physically interact with the named protein or belong to its complex
Resource: http://proteincomplexes.org/

Genes (9):
CHD4 RBBP7 GATAD2B HDAC2 ZBTB2 CDK2AP1 GATAD2A MBD3 MBD2
